Organism: Mus musculus
Source: Mouse Genome Informatics, Mammalian Phenotype annotations of single-gene genotypes

Genes whose perturbation gives this phenotype (13):
- Col2a1 (collagen, type II, alpha 1): Col2a1<Rgsc413>/Col2a1<+>
- Recql4 (RecQ protein-like 4): Recql4<tm1Glu>/Recql4<tm1Glu> PMID:15703196
- Hdac8 (histone deacetylase 8): Hdac8<tm1.2Eno>/Y PMID:32800293
- Cyp26b1 (cytochrome P450, family 26, subfamily b, polypeptide 1): Cyp26b1<tm1Hmd>/Cyp26b1<tm1Hmd> PMID:15030763
- Tnni2 (troponin I, skeletal, fast 2): Tnni2<tm1Sgao>/Tnni2<+> PMID:25340332
- Irf6 (interferon regulatory factor 6): Irf6<Gt(OST398253)Lex>/Irf6<Gt(OST398253)Lex> PMID:17041601; Irf6<clft1>/Irf6<clft1> PMID:20196077
- Prickle1 (prickle planar cell polarity protein 1): Prickle1<tm1.2Asw>/Prickle1<tm1.2Asw> PMID:25190059
- Ihh (Indian hedgehog): Ihh<tm1Amc>/Ihh<tm1Amc> PMID:10465785
- Kdf1 (keratinocyte differentiation factor 1): Kdf1<shd>/Kdf1<shd> PMID:24075906
- Trp63 (transformation related protein 63): Trp63<tm2Brd>/Trp63<tm2Brd> PMID:10227293; Trp63<tm1Brd>/Trp63<tm1Brd> PMID:10227293; Trp63<tm1Aam>/Trp63<tm1Aam> PMID:18326838; 1 more
- Chuk (conserved helix-loop-helix ubiquitous kinase): Chuk<tm1Mka>/Chuk<tm1Mka> PMID:10195896
- Wnt7a (WNT family member 7A): Wnt7a<px-J>/Wnt7a<px-J>
- Elovl4 (ELOVL fatty acid elongase 4): Elovl4<tm1Kzh>/Elovl4<tm1Kzh> PMID:17254625

Phenotype: short forelimb
reduced average length of the forelimbs
Identifier: MP:0014321
Synonyms: decreased forelimb length; reduced forelimb length; short forelimbs
Parent terms: is a short limbs; is a abnormal forelimb morphology
